Akaba Hayasaka syndrome
Homo sapiens, Enrichr library Rare Diseases AutoRIF Gene Lists

Set type: genes associated with a disease
Resource: https://amp.pharm.mssm.edu/geneshot/

Genes (12):
- BDNF (brain derived neurotrophic factor)
- EDN1 (endothelin 1)
- EDN3 (endothelin 3)
- EDNRB (endothelin receptor type B)
- GDNF (glial cell derived neurotrophic factor)
- GFRA1 (GDNF family receptor alpha 1)
- PHOX2A (paired like homeobox 2A)
- PHOX2B (paired like homeobox 2B)
- RET (ret proto-oncogene)
- TLX1 (T cell leukemia homeobox 1)
- TLX3 (T cell leukemia homeobox 3)
- UGT1A1 (UDP glucuronosyltransferase family 1 member A1)
